Phymateus morbillosus: curated Gene Ontology annotations
Source: UniProt-GOA
Evidence codes: EXP inferred from experiment

extracellular region (cellular component, GO:0005576)
- P84442 (Periviscerokinin): located in, EXP PMID:11897380
